Organism: Mus musculus
Source: Alliance of Genome Resources disease annotations
Evidence codes: IEA electronic annotation

Associated genes (1):
- Mllt10 (myeloid/lymphoid or mixed-lineage leukemia; translocated to, 10): implicated via orthology, IEA based on MLLT10 (Hsa)

Disease: acute monocytic leukemia
A monocytic leukemia where the majority of monocytic cells are promonocytes.
Identifier: DOID:8864
Synonyms: acute monoblastic leukemia; acute monoblastic leukemia and acute monocytic leukemia; acute monoblastic leukemias; acute monocytic leukaemia; acute monocytic leukaemia without mention of remission; acute monocytic leukemia, FAB M5
Parent terms: is a monocytic leukemia; is a acute myeloid leukemia
